Organism: Drosophila melanogaster
Source: TransmiR v3, ChIP-seq

Level 1: binding at a predicted promoter (1):
- dme-mir-10404

Transcription factor: Dll (Distal-less)
